Phenotype: increased histone H3-K4 acetylation at protein coding gene during vegetative growth
Species: Schizosaccharomyces pombe
Database: PomBase single-locus phenotype annotations
Description: A cellular process phenotype observed in the vegetative growth phase of the life cycle in which acetylation of lysine at position 4 of histone H3 occurs to a greater extent than normal in regions containing protein-coding genes.
Identifier: FYPO:0008254
Parent terms: is a increased histone H3-K4 acetylation during vegetative growth

Genes whose perturbation gives this phenotype (1):
- set1 (histone H3-K4 methyltransferase Set1): set1-F (fusion_or_chimera, Not assayed or wild type, Chromatin immunoprecipitation experiment) PMID:25356590
